microRNA set: mir-1261
Organism: Homo sapiens
Source: miEAA, miRBase Family precursor

microRNAs (1):
- hsa-mir-1261
